Organism: Drosophila melanogaster
Source: FlyBase phenotype annotations (phenotypic class, or the anatomical structure affected)

Genes whose perturbation gives this phenotype (2):
- Bgb (Big brother): Bgb<D> PMID:11526071
- run (runt): run<29> PMID:11526071

Phenotype: abdominal vch1 neuron
Neuron of abdominal ventral monoscolopidial chordotonal organ vch1. Fasciculates in branch c of the segmental nerve, SNc (Campos-Ortega and Hartenstein, 1997).
Identifier: FBbt:00002460
Synonyms: vchA neuron
Parent terms: is a vch1 neuron; is a abdominal vch neuron
